Acrospiroma
Homo sapiens, Enrichr library Rare Diseases AutoRIF ARCHS4 Predictions

Set type: genes associated with a disease
Resource: https://amp.pharm.mssm.edu/geneshot/

Genes (200):
PCNX3, SF3A2, MYO9B, CNOT3, TRAPPC10, KMT2B, BLTP2, WDR81, ANAPC2, MAPKAPK2, NOP9, SF1, GNB2, TATDN2, PPP6R1, HDLBP, PRKCSH, KLF13, SMG5, EEF2, CARM1, PLXNB2, GAK, TRIM28, POM121,
OGFR, TRRAP, PHRF1, FURIN, BTBD2, FAM168B, MOGS, SEPTIN9, MXD4, SKI, PPP1R9B, HNRNPUL1, ACIN1, USP19, RAB35, LASP1, KLF16, POLR2A, SELENON, PKD1P1, FAM120A, ZMIZ2, SZRD1, TBC1D9B, BCL9L,
PTPN23, CLASRP, LENG8, DAZAP1, TMEM259, SBF1, NFE2L1, PLEKHM2, ARHGEF18, PTBP1, AP3D1, SUN2, PPP1R12C, GRK2, LRP10, RAVER1, CLUH, PIEZO1, CMTR1, DHX38, TLN1, NDOR1, MYH9, SLC4A2, HCFC1,
ZC3H7B, TMEM63B, CSNK1G2, BAG6, ERF, PRR12, ILF3, CENPB, HNRNPL, CLPTM1, PRRC2B, CHPF2, DVL3, NELFB, FLII, CAPN15, MLLT1, PKN1, CABIN1, LDB1, PLCG1, SYMPK, SCRIB, ZDHHC5, KHSRP,
NUCB1, ATXN7L3, SUPT6H, ABL1, SREBF2, APH1A, PBX2, FLNA, NACC1, RNF40, SDF4, CIC, SRRM2, CCAR2, ATN1, U2AF2, DGKZ, NDST1, SENP3, DHX37, INCENP, ANKRD52, CLCN7, NEURL4, USF2,
DCAF15, LMNB2, MGAT4B, REXO1, PNPLA6, RAB5C, GNB1, PRPF19, AKT1, FBXL19, CHD3, DNM2, CHERP, CAPNS1, SUPT5H, HTT, SBNO2, NCOR2, SIN3B, ATXN2L, SEC61A1, EIF4G1, RAPGEF1, MLEC, MTA1,
RANGAP1, NUMA1, MAZ, INTS1, CPSF7, INF2, GATAD2A, ISY1-RAB43, SCAF1, UBTF, TRAF7, INPPL1, RUSF1, GNAI2, GCN1, TAOK2, MINK1, EIF3B, KDM5C, STRN4, GANAB, MPRIP, FBRS, SRCAP, ACTN4,
PLCB3, UPF1, RPS6KA4, ARHGEF2, ZNF865, SNRNP70, CDC42BPB, GSK3A, PRRC2A, TFE3, SH3BP5L, PACS1, PTPA, HNRNPUL2, SEC16A, LONP1, GLYR1, HIRA, XAB2, SLC38A10, WDR1, UBA1, PRPF8, SART1, SETD1A
